Organism: Homo sapiens
Source: Enrichr library DisGeNET
Set type: genes associated with a disease
Resource: https://www.disgenet.org

Genes (46):
ABCG2, ACSL4, AFF2, AGTR2, ALAS2, ALG13, ANOS1, AP1S2, ARHGEF6, ARX, CLCN4, CNKSR2, COL4A5, DLG3, DMD, ELK1, FMR1, FRMPD4, FTSJ1, GDI1, GRIA3, HCFC1, HUWE1, IL1RAPL1, IQSEC2,
MECP2, MED12, MID2, OPHN1, PAK3, PTCHD1, RAB39B, RLIM, RPS6KA3, SERPINA4, SLC2A10, STS, SYP, THOC2, TSPAN7, UPF3B, USP27X, USP9X, ZNF41, ZNF711, ZNF81

Set: Mental Retardation, X-Linked 1
